negative regulation of neurotrophin TRK receptor signaling pathway
Homo sapiens, Gene Ontology annotations

Any process that stops, prevents, or reduces the frequency, rate or extent of the neurotrophin TRK receptor signaling pathway.

Identifier: GO:0051387
Synonyms: down regulation of nerve growth factor receptor signaling pathway; down-regulation of nerve growth factor receptor signaling pathway; downregulation of nerve growth factor receptor signaling pathway; negative regulation of nerve growth factor receptor signalling pathway; negative regulation of NGF receptor signaling pathway; negative regulation of NGF receptor signalling pathway
Parent terms: is a negative regulation of signal transduction; is a regulation of neurotrophin TRK receptor signaling pathway; is a negative regulation of cellular response to growth factor stimulus
Regulates: negatively regulates neurotrophin TRK receptor signaling pathway
Aspect: biological process
Evidence codes: IDA direct assay; IMP mutant phenotype

Genes annotated directly (2):
- AGT (angiotensinogen): involved in, IDA PMID:10406457
- AGTR2 (angiotensin II receptor type 2): involved in, IMP PMID:10406457
